Organism: Homo sapiens
Source: ChEA3 tissue library, heart
Content: genes co-expressed with the factor in samples of this tissue

Co-expressed genes (300):
TP53BP1, S100PBP, MED23, LRP6, SUPT20H, NSD3, WDR19, SMARCAD1, CHD8, SF3B1, PIK3C3, CNOT6, TAF2, KIAA0753, NCBP1, ICE1, DHX40, TPR, APAF1, CKAP5, TNKS, CEP290, TTC17, SETD2, SMC6,
MED1, TNKS2, CDK13, ZBTB33, ZMYM4, CCDC14, U2SURP, TTC3, CDK19, CAPRIN1, TPP2, PALS1, GEN1, ZFP62, BTBD7, CMTR2, TOPBP1, ZFYVE9, YEATS2, STAG1, AP3B1, SPIN1, KCTD3, SPTLC2, ATF2,
SPICE1, MAGI3, RPGRIP1L, HECTD2, ZNF146, NFYA, DMTF1, AGPS, SEC24B, ZNF510, UBTD2, CNTRL, ZNF318, ZNF616, MSH3, ZNF623, PDS5B, IPO9, ZBTB34, ZRANB3, BAZ1B, LATS1, VPS54, NOL8, RNF111,
LPIN2, NUP58, SEC23IP, UBXN7, AASDH, IREB2, WDR35, NIPBL, ARHGAP32, ATF7IP, CHD6, WDR11, RCOR1, RAPGEF6, CEP162, ZKSCAN5, FUBP1, KLHL9, RSPRY1, RBM26, KMT5B, RALGPS2, TIA1, SS18, WWC2,
RFX7, RBBP9, MAP3K7, CAMSAP2, WDR48, SCAF11, ARID4B, REST, CD2AP, SUCO, MIB1, ZNF207, ANGEL2, ZSCAN12, CHD2, CLTC, DHX8, ZKSCAN8, ZSCAN29, ZNF518B, MAN1A2, NPHP3, RPS6KC1, EXOC2, MAP4K5,
DCLRE1C, FMNL2, CPSF6, SRPK2, ZNF84, MEX3C, WAPL, SKIL, DOCK7, ACACA, ZNF45, HACE1, MAPK8, RFX3, DNAJC13, CCNT2, HNRNPR, SENP5, ARID2, ZNF606, QSER1, ZFR, WDR27, PWWP2A, SLX4IP,
ZNF426, CTNND1, HS2ST1, TUT4, PPWD1, ZNF594, MIS18BP1, ICE2, RANBP2, THAP12, ADAM10, TRIM5, ZNF749, ANKRD17, XRCC5, PPP4R3A, EML4, LARS1, ZBED4, ZNF300, ZW10, PRPF39, TMTC2, IFT88, GTF3C3,
SRBD1, TMEM184C, JMJD1C, PAN3, APPBP2, POGK, PMS1, DDX52, THOC1, CEP89, SMAD5, SETDB1, EMSY, SMAD2, VEZT, FKTN, RYK, UTP14C, ZNF451, PRR14L, FIGNL1, ZNF35, CSNK1G3, PHF20, POGLUT3,
NAA35, TBC1D5, ZFP82, PPP4R1, ZBTB5, PIK3R4, TARBP1, UBR5, DICER1, PRP4K, POFUT3, CDC23, ZBTB24, AHCTF1, WDR75, TAF1B, ZNF627, POLR1B, PAXIP1, SUDS3, ZNF644, CDK14, RBAK, CCDC88A, SIKE1,
NUP160, HIVEP1, GON4L, PANK3, MATR3, MAP4K4, CLINT1, RASSF8, NBN, R3HDM1, EXOC5, PRDM10, TCF20, OGT, XRN2, RUFY2, SH3YL1, RNGTT, PRKCI, NUP98, MBTD1, SKIC3, MBD5, SLC37A3, EIF4G2,
AKAP10, SLC35D1, WDR5B, ARFGEF1, RSF1, SLC30A6, NUP153, HAUS6, CRNKL1, ZMYM1, VIRMA, ATF6, LDAH, CTNNB1, RBBP8, IPO8, UTP20, DCAF7, XPO7, CGGBP1, SEPTIN10, WASF3, VHL, GXYLT1, CCDC15,
FARP2, MSANTD2, SOCS4, UGGT1, DCAF10, ADGRL2, TMED8, CDC27, PTPRK, ETAA1, MPHOSPH9, PUM1, RBM41, GDI2, ZNF473, LIN54, SYNRG, TASOR, ZNHIT6, ZFC3H1, DCAF17, RTKN2, ETNK1, TLK1, SUV39H2

Transcription factor: TCF12 (transcription factor 12)
